# positive regulation of epithelial to mesenchymal transition involved in endocardial cushion formation (GO:1905007)

Organism: Mus musculus
Source: miEAA, GO Annotations indirect mature

microRNAs (28):
- mmu-let-7b-5p
- mmu-miR-200a-3p
- mmu-miR-140-5p
- mmu-miR-196b-5p
- mmu-miR-297a-5p
- mmu-miR-466k
- mmu-miR-466i-5p
- mmu-miR-23a-3p
- mmu-miR-122-5p
- mmu-miR-31-5p
- mmu-miR-301b-3p
- mmu-miR-2136
- mmu-miR-145a-5p
- mmu-miR-466l-5p
- mmu-miR-340-5p
- mmu-miR-15a-5p
- mmu-miR-495-3p
- mmu-miR-335-3p
- mmu-miR-196a-5p
- mmu-miR-425-5p
- mmu-miR-141-3p
- mmu-miR-9-5p
- mmu-miR-541-5p
- mmu-miR-199a-5p
- mmu-miR-324-3p
- mmu-miR-23b-3p
- mmu-miR-1192
- mmu-miR-466d-5p
